Organism: Escherichia coli K-12
Source: Gene Ontology annotations
Aspect: cellular component
Evidence codes: IBA biological aspect of ancestor; IEA electronic annotation

Genes annotated directly (1):
- fliD (flagellar filament capping protein): is active in, IBA | located in, IEA

GO term: bacterial-type flagellum filament cap
The proteinaceous structure at the distal tip of the bacterial-type flagellar filament.
Identifier: GO:0009421
Synonyms: flagellar filament cap; flagellin-based flagellum filament cap
Parent terms: is a cellular anatomical structure; part of bacterial-type flagellum filament
